Relations of Homo sapiens CHRM3 in curated interaction databases, through Pathway Commons

CHRM3 interacts with ARF1 (BioGRID/HPRD) [PMID 12799371]; ARF6 (BioGRID/HPRD) [PMID 12799371]; ARL10 (IntAct/BioGRID) [PMID 28514442]; ATL2 (IntAct/BioGRID) [PMID 28514442, 33961781]; ATP1A3 (BioGRID) [PMID 33961781]; ATP1A4 (IntAct/BioGRID) [PMID 28514442, 33961781]; BSG (IntAct/BioGRID) [PMID 28298427]; CALM1 (BioGRID) [PMID 28298427]; CALM2 (BioGRID) [PMID 28298427]; CALM3 (BioGRID) [PMID 28298427]; CAND2 (IntAct/BioGRID) [PMID 28514442]; CAV1 (IntAct/BioGRID) [PMID 28514442, 33961781]; CCDC184 (IntAct/BioGRID) [PMID 28298427]; CD2BP2 (IntAct/BioGRID) [PMID 28298427]; CERS6 (BioGRID) [PMID 33961781]; CHRM5 (IntAct) [PMID 20398705]; COMMD7 (IntAct/BioGRID) [PMID 28298427]; CSNK1A1 (BioGRID/HPRD) [PMID 10777483]; DCP2 (IntAct/BioGRID) [PMID 28514442]; DNAJA3 (IntAct/BioGRID) [PMID 28514442]; DYM (IntAct/BioGRID) [PMID 28514442, 33961781]; EXOC2 (IntAct/BioGRID) [PMID 28514442, 33961781]; FAM241B (IntAct/BioGRID) [PMID 28514442]; FARP2 (IntAct/BioGRID) [PMID 28514442, 33961781]; FASTKD1 (IntAct/BioGRID) [PMID 28514442, 33961781].
CHRM3 interacts with FIRRM (IntAct/BioGRID) [PMID 28514442, 33961781]; FLT4 (IntAct/BioGRID) [PMID 28514442]; FTSJ1 (IntAct/BioGRID) [PMID 28514442, 33961781]; GBF1 (IntAct/BioGRID) [PMID 28514442, 33961781]; GNAQ (HPRD) [PMID 7629074]; GNAS (IntAct/BioGRID) [PMID 28298427]; GPN3 (IntAct/BioGRID) [PMID 28514442, 33961781]; GPRASP1 (HPRD) [PMID 15452121]; GRK6 (HPRD) [PMID 11856737]; GTPBP2 (IntAct/BioGRID) [PMID 28514442, 33961781]; GZMB (HPRD) [PMID 11665980]; HEATR3 (IntAct/BioGRID) [PMID 28514442, 33961781]; HNRNPL (BioGRID) [PMID 28611215]; HOOK2 (IntAct/BioGRID) [PMID 28514442, 33961781]; IPO13 (IntAct/BioGRID) [PMID 28514442, 33961781]; IPO7 (IntAct/BioGRID) [PMID 28514442]; IPO9 (IntAct/BioGRID) [PMID 28514442, 33961781]; ITPRIPL1 (BioGRID) [PMID 33961781]; JAKMIP1 (IntAct/BioGRID) [PMID 28298427]; JPH1 (IntAct/BioGRID) [PMID 28514442]; LRP10 (IntAct/BioGRID) [PMID 28514442, 33961781]; LTN1 (IntAct/BioGRID) [PMID 28514442, 33961781]; MAGED2 (IntAct/BioGRID) [PMID 28298427]; MDM2 (IntAct) [PMID 20195357]; NALCN (IntAct) [PMID 19575010].
CHRM3 interacts with NARS2 (IntAct/BioGRID) [PMID 28514442]; NEK4 (IntAct/BioGRID) [PMID 25798074]; NOCT (IntAct/BioGRID) [PMID 28514442, 33961781]; PBXIP1 (IntAct/BioGRID) [PMID 28514442]; PEX1 (BioGRID) [PMID 33961781]; PI4KA (IntAct/BioGRID) [PMID 28514442, 33961781]; PIGX (IntAct/BioGRID) [PMID 28514442, 33961781]; PIK3CB (IntAct/BioGRID) [PMID 28514442, 33961781]; PIK3R3 (BioGRID) [PMID 33961781]; PLD2 (IntAct/BioGRID) [PMID 28514442, 33961781]; POM121C (IntAct/BioGRID) [PMID 28298427]; PPP1R9B (IntAct/HPRD) [PMID 17464283]; PPP6R1 (IntAct/BioGRID) [PMID 28514442]; PRKDC (BioGRID) [PMID 33961781]; PTRH2 (IntAct/BioGRID) [PMID 28514442, 33961781]; RAB5IF (IntAct/BioGRID) [PMID 28298427]; RANBP6 (BioGRID) [PMID 33961781]; RGS4 (IntAct/DIP) [PMID 20385802]; RGS7 (BioGRID) [PMID 19182865]; SEPTIN3 (IntAct/BioGRID) [PMID 28298427]; SET (BioGRID) [PMID 17065150]; SGSM3 (IntAct/BioGRID) [PMID 28298427]; SLC4A7 (IntAct/BioGRID) [PMID 28514442, 33961781]; STARD3 (IntAct/BioGRID) [PMID 28514442, 33961781]; STX18 (IntAct/BioGRID) [PMID 28514442, 33961781].
CHRM3 interacts with TAP1 (IntAct/BioGRID) [PMID 28298427]; TELO2 (IntAct/BioGRID) [PMID 28514442]; TPM3 (IntAct/BioGRID) [PMID 28298427]; TTI1 (IntAct/BioGRID) [PMID 28514442, 33961781]; TUBA3C (IntAct/BioGRID) [PMID 28514442, 33961781]; TUBA3D (IntAct) [PMID 28514442]; TUBA4A (IntAct/BioGRID) [PMID 28514442, 33961781]; TUBB3 (IntAct/BioGRID) [PMID 28514442]; TUBB8 (IntAct/BioGRID) [PMID 28514442, 33961781]; USP46 (IntAct/BioGRID) [PMID 28514442, 33961781]; YIPF3 (IntAct/BioGRID) [PMID 28298427]; YIPF4 (IntAct/BioGRID) [PMID 28514442].